PD158053
Homo sapiens, Probes & Drugs

Targets (10):
- ALDH1A1 (aldehyde dehydrogenase 1 family member A1): biochemical pActivity 4.7
- FFP: biochemical pActivity 4.05
- GLA (galactosidase alpha): biochemical pActivity 4.6
- IMPA1 (inositol monophosphatase 1): biochemical pActivity 5.05
- KMT2A (lysine methyltransferase 2A): biochemical pActivity 4.6
- MEN1 (menin 1): biochemical pActivity 4.6
- RECQL (RecQ like helicase): biochemical pActivity 4.65
- RORC (RAR related orphan receptor C): biochemical pActivity 6.12
- TDP1 (tyrosyl-DNA phosphodiesterase 1): biochemical pActivity 4.6
- TOP1 (DNA topoisomerase I): cellular pActivity 6.06
